Organism: Bos taurus
Source: Gene Ontology annotations
Aspect: biological process
Evidence codes: IEA electronic annotation

Genes annotated directly (1):
- GALC (galactosylceramidase): involved in, IEA

GO term: galactosylceramide catabolic process
The chemical reactions and pathways resulting in the breakdown of galactosylceramides, any compound formed by the replacement of the glycosidic hydroxyl group of a cyclic form of galactose by a ceramide group.
Identifier: GO:0006683
Synonyms: galactosylceramide breakdown; galactosylceramide catabolism; galactosylceramide degradation
Parent terms: is a galactosylceramide metabolic process; is a galactolipid catabolic process; is a glycosylceramide catabolic process
